Disease: Spina bifida aperta of cervical spine
Species: Homo sapiens
Database: DisGeNET, all sources
UMLS: C1960883
Class: Congenital Abnormality

Score 0.3 or more (6):
- MTHFD1 (methylenetetrahydrofolate dehydrogenase, cyclohydrolase and formyltetrahydrofolate synthetase 1)
- MTHFR (methylenetetrahydrofolate reductase)
- TBXT (T-box transcription factor T)
- VANGL2 (VANGL planar cell polarity protein 2)
- FUZ (fuzzy planar cell polarity protein)
- VANGL1 (VANGL planar cell polarity protein 1)
